Ncbp3
Mus musculus, miEAA, miRTarBase mature

microRNAs (29):
- mmu-miR-1195
- mmu-miR-129-5p
- mmu-miR-185-5p
- mmu-miR-1896
- mmu-miR-1964-5p
- mmu-miR-3066-5p
- mmu-miR-3068-5p
- mmu-miR-3070-2-3p
- mmu-miR-3070-3p
- mmu-miR-3071-5p
- mmu-miR-3083-5p
- mmu-miR-3089-5p
- mmu-miR-3097-3p
- mmu-miR-329-3p
- mmu-miR-3473a
- mmu-miR-3473b
- mmu-miR-3473c
- mmu-miR-3474
- mmu-miR-362-3p
- mmu-miR-380-5p
- mmu-miR-5114
- mmu-miR-5119
- mmu-miR-5135
- mmu-miR-539-5p
- mmu-miR-669n
- mmu-miR-709
- mmu-miR-717
- mmu-miR-804
- mmu-miR-882
